tripeptide import across plasma membrane
Homo sapiens, Gene Ontology annotations

The directed movement of a tripeptide from outside of a cell, across the plasma membrane and into the cytosol.

Identifier: GO:0140207
Parent terms: is a tripeptide transmembrane transport; is a oligopeptide import across plasma membrane
Aspect: biological process
Evidence codes: ISS sequence or structural similarity

Genes annotated directly (2):
- SLC15A1 (solute carrier family 15 member 1): involved in, ISS
- SLC15A2 (solute carrier family 15 member 2): involved in, ISS
